Organism: Bos taurus
Source: Gene Ontology annotations
Aspect: molecular function
Evidence codes: IEA electronic annotation

Genes annotated directly (2):
- BTRC (beta-transducin repeat containing E3 ubiquitin protein ligase): enables, IEA
- CRK (CRK proto-oncogene, adaptor protein): enables, IEA

Further genes annotated to more specific terms (40):
- PTPN5 (protein tyrosine phosphatase non-receptor type 5)
- CRKL (CRK like proto-oncogene, adaptor protein)
- HCK (HCK proto-oncogene, Src family tyrosine kinase)
- SYK (spleen associated tyrosine kinase)
- RASA1 (RAS p21 protein activator 1)
- PLCG2 (phospholipase C gamma 2)
- YWHAB (tyrosine 3-monooxygenase/tryptophan 5-monooxygenase activation protein beta)
- ABL1 (ABL proto-oncogene 1, non-receptor tyrosine kinase)
- SFN (stratifin)
- PIK3R3 (phosphoinositide-3-kinase regulatory subunit 3)
- YWHAE (tyrosine 3-monooxygenase/tryptophan 5-monooxygenase activation protein epsilon)
- VAV1 (vav guanine nucleotide exchange factor 1)
- YWHAZ (tyrosine 3-monooxygenase/tryptophan 5-monooxygenase activation protein zeta)
- SHB (SH2 domain containing adaptor protein B)
- FBXW7 (F-box and WD repeat domain containing 7)
- MAPK3 (mitogen-activated protein kinase 3)
- NEDD4 (NEDD4 E3 ubiquitin protein ligase)
- CBLB (Cbl proto-oncogene B)
- CBLC (Cbl proto-oncogene C)
- SCAF4 (SR-related CTD associated factor 4)
- LOC526769
- VAV2 (vav guanine nucleotide exchange factor 2)
- SH2D3C (SH2 domain containing 3C)
- LCK (LCK proto-oncogene, Src family tyrosine kinase)
- ABL2 (ABL proto-oncogene 2, non-receptor tyrosine kinase)
- YES1 (YES proto-oncogene 1, Src family tyrosine kinase)
- SHE (Src homology 2 domain containing E)
- IRS1 (insulin receptor substrate 1)
- GRB2 (growth factor receptor bound protein 2)
- PCIF1 (phosphorylated CTD interacting factor 1)
- SCAF8 (SR-related CTD associated factor 8)
- BCAR3 (BCAR3 adaptor protein, NSP family member)
- PIK3R2 (phosphoinositide-3-kinase regulatory subunit 2)
- GRAP2 (GRB2 related adaptor protein 2)
- SHC3 (SHC adaptor protein 3)
- GRAP (GRB2 related adaptor protein)
- CBL (Cbl proto-oncogene)
- SHF (Src homology 2 domain containing F)
- SHD (Src homology 2 domain containing transforming protein D)
- SH2D3A (SH2 domain containing 3A)

GO term: protein phosphorylated amino acid binding
Binding to a phosphorylated amino acid residue within a protein.
Identifier: GO:0045309
Parent terms: is a phosphoprotein binding
Child terms with annotated genes: phosphotyrosine residue binding (31); phosphoserine residue binding (8); phosphothreonine residue binding (3)
